# phosphomethylpyrimidine synthase activity

Organism: Arabidopsis thaliana
Source: Gene Ontology annotations
Aspect: molecular function
Evidence codes: IBA biological aspect of ancestor; IEA electronic annotation

Catalysis of the reaction: 5-amino-1-(5-phospho-beta-D-ribosyl)imidazole + S-adenosyl-L-methionine = 4-amino-2-methyl-5-(phosphooxymethyl)pyrimidine + CO + 5'-deoxyadenosine + formate + L-methionine + 3 H+.

Genes annotated directly (1):
- THIC (thiaminC): enables, IEA; IBA

Identifier: GO:0070284
Synonyms: 4-amino-5-hydroxymethyl-2-methylpyrimidine phosphate synthase activity; HMP-P synthase activity
Parent terms: is a carbon-carbon lyase activity
